Kinase: PKN2 (protein kinase N2)
Species: Homo sapiens
Database: KEA3, mentha library
Content: binding partners from mentha

Interacting proteins (88):
ACBD3 AHSA1 AKT1 ATP2A2 BTF3 CAMKV CCDC136 CCT6A CDC5L CDH1 CEBPA CEP128 CEP162 CEP19 CEP44 CETN1 CETN2 CHGB CKAP4 CPAP CYP1A1 DARS1 DEF8 DFFB EEF1A1
EEF1D EEF1E1 EEF1G EIF3G ELAVL1 EPRS1 ERLIN1 EZR FAM193B FRMPD2 GOPC HAVCR2 HDAC5 HECW2 HSCB HSP90AA1 HSP90AB1 IARS1 KARS1 KTN1 LAMP1 LARS1 LGALS7B LSM2 LSM3
LSM4 LSM6 LSM7 MARS1 MBOAT7 MYO9B NCK1 NCK2 NEDD4 PCM1 PDK1 PDPK1 PKN2 PLCG1 PPIAL4G PTEN PTPN13 RABL3 RARS1 RHOA RPE RUFY1 SGPL1 SKAP1 SNW1
SOAT1 TGFBR2 THBS3 TMUB1 TRMT1L UNK USP11 VAPB VARS1 VCP WDR20 WDR74 ZNF785
